Relations of Homo sapiens PSMC5 in MSigDB transcription factor motif sets, through Pathway Commons

PSMC5 has its expression controlled by MAFG; NF1; NFE2L1; NFE2L2; NRF1; SMAD4; SP1; YY1.